Organism: Homo sapiens
Source: Harmonizome dataset TISSUES Text-mining Tissue Protein Expression Evidence Scores
Set type: tissue
Association: protein-tissue associations from automated text-mining of biomedical literature
Measurement: association by text-mining

Genes (164):
RHO, NOTCH1, MRPL34, NOTUM, KIRREL3, TECTA, EYA3, PAX6, AFTPH, LAMTOR2, TYRO3, TIMELESS, CSF2RA, LGALS4, SLC1A5, NUP50P1, NUP50, EYA2, GPR139, EYA1, SLC24A1, MNX1, DACH1, PITPNM1, RET,
APBA2, PPCS, EGFR, KIRREL1, DOCK4, DOCK1, DOCK3, ZNF703, DGKB, DGKE, TESK1, DOCK11, DGKD, STK25, HSPB8, SAV1, PTCH1, VPS35, BICD1, HSD11B2, KLF7, SPON2, RAB8A, CREBBP, NLK,
SPRY1, SIX3, SAG, CBX3, INSC, DOCK2, FOXRED1, NFYB, G3BP1, TARDBP, MAP4K4, DOCK5, SPTLC2, MECOM, KLF10, RALGDS, SEPTIN7, NLN, PCDH11Y, ATOH7, RAP2B, RAB1B, SAR1A, ARF3, PCDH11X,
PINK1, PALS1, ANK1, CLOCK, SCGB1D1, WRNIP1, SLK, SIX6, BMP8B, CBX5, ZFP36, NR2E3, HMGB3, NFYA, PAX1, SIM2, METAP2, DR1, GPR17, TNXB, HSPA4, VANGL2, SIX5, MMP19, APAF1,
ITM2B, MAPK8, PARG, USP9X, SDHAF2, SIX4, JUN, CALM3, CALM2, CALM1, PICK1, ME2, CDH2, MYOC, RECK, ARRB1, ME1, LAD1, PAX9, GGH, NMS, PNPLA6, RHEB, HNRNPA1, ASXL1,
NPAT, PARD6A, KLF6, FUT3, ME3, RAP1A, SIX2, SLC32A1, PAX4, CRY2, OPA1, FOXN1, CRX, NPHS1, ARRB2, GFI1, PRKN, GSK3B, UBC, PBX1, DNAJB1, PAX2, RPS27A, TOP3A, AOX1,
PTK7, GOLPH3, UBB, SIX1, CNP, CRY1, HNRNPDL, ERN1, TP63, HNRNPC, KMT2A, FUS, PAX8, SGCB

Set: compound eye
An eye (as of an insect) made up of many separate visual units. (BRENDA Tissue and Enzyme Source Ontology, BTO_0001921)
